# Argininuria

Organism: Homo sapiens
Source: Human Phenotype Ontology gene annotations

A increased concentration of arginine in the urine.

Genes with this phenotype in their diseases (4):
- SLC7A7 (solute carrier family 7 member 7): Lysinuric protein intolerance (ORPHA:470, frequent)
- SLC3A1 (solute carrier family 3 member 1): cystinuria (OMIM:220100)
- SLC7A9 (solute carrier family 7 member 9): cystinuria (OMIM:220100)
- AASS (aminoadipate-semialdehyde synthase): Hyperlysinemia (ORPHA:2203, frequent); hyperlysinemia (OMIM:238700, 2/2)

Identifier: HP:0003268
Synonyms: High urine arginine levels
Parent terms: is a Increased glutamine family amino acid level in urine
